Organism: Homo sapiens
Source: ChEA3 tissue library, liver
Content: genes co-expressed with the factor in samples of this tissue

Co-expressed genes (300):
RGS20, POP1, EFTUD2, ABCC1, LMNB2, NUCLEOLIN, POLR3A, ISL2, TEAD4, UHRF1, NUP93, CCT7, LRP8, PKM, TSR1, SPINDOC, PSMC3IP, E2F7, ABCF2, NUP188, PPM1G, MAPRE1, PDCL, TTL, HSP90AB1,
E2F3, QRFP, CCDC77, CDC6, PRELID3A, DNMT1, NCS1, ALYREF, GTF3C4, STIP1, TCOF1, PHF19, NOP2, TWNK, QSOX2, RABL6, DHX37, GJC2, GJC1, SPATS2, PSMD2, SF3A3, SENP3, GNA12, MCM3,
RP11-73M18.2, RPSA, TEX10, GJA3, FOXM1, GINS4, PDCD11, YBX1, GTPBP4, BICD2, CHST10, NACC1, NLE1, CHAF1A, CHAF1B, KIF3C, YKT6, GPR3, RAD54L, DLX2, CTC-281F24.5, DHX33, RRP1B, FLNA, CHRM4,
CCT4, CCT6A, EIF3B, REEP2, HROB, HNRNPR, SANBR, DYNC1H1, NHLH1, GALR2, UCK2, ANKRD13B, CAMKK1, KHDRBS1, CENPO, PLIN3, CBX1, FTSJ3, GEMIN5, ZFP69B, LRFN4, CAMSAP1, DBIL5P, B3GALNT2, HASPIN,
ZBTB2, MTFR2, SF3B3, INA, GPRIN1, DBF4B, TUBB, NCAPD2, SNRNP200, FAM171A2, RCC2, CBX2, KIF7, KIAA1549, GLI2, XRCC6, MAP4, TMEM237, TSSK5P, FEN1, TRAIP, FHOD1, SIX1, TPD52L2, CCT5,
MSH2, NPM1, HMGA2, NCR3LG1, RP11-424C20.2, KLHL18, CDCA4, HCN2, OXCT1, ZFR, CDK5R2, ZWILCH, MNX1, ADGRB2, NOLC1, HNRNPM, CLSPN, BEND6, FANCA, UTP14A, VAX2, CCDC43, PHTF2, LIMK1, FZD2,
BYSL, ABL1, CDC25A, FRMD5, DBN1, EYA4, SPDL1, TICRR, TRIM28, RP11-216L13.21, RP11-989E6.13, FOXL2NB, SSRP1, MGAT5B, ZMYND19, SUPT16H, SET, GCN1, GTF2F1, SHCBP1, PRR11, AURKA, TP53BP1, RAD51, RFWD3,
NXPE3, MYO10, ILF3, ABCB9, AL034550.1, RBBP4, KPNB1, TRIP13, GPR156, G6PC3, GTSE1, MTHFD2, PRPF8, NDC1, SLC1A5, HACD1, FBXO45, SHISAL1, ICAM5, DCTN5, POLR1A, PLK1, GEMIN4, CIZ1, KIF23,
ABCF1, MYBL2, PSMD11, DNAJC18, CDYL, XPO5, CEP128, RNF8, STK32C, C4orf46, EIF4G2, EEF1G, AC090094.1, MCM2, RUVBL1, FOXD1, GLIS1, BUB1B, CAD, DHX8, IGF1R, ELF4, GNL2, SLC7A1, GTF3C2,
MTHFD1L, GATA2, TTC27, PFKM, NCAPG2, ADCY3, SART3, CDT1, DUX4L50, TRIM62, HSP90AA1, MMP17, POLR2A, KDM1A, RRP12, NONO, PIERCE1, KREMEN2, YBX3, SEPTIN2, DNAJC7, CYCSP6, TATDN2P2, FBXO41, MTA2,
TWIST2, CNTNAP1, TRABD2A, CDR2L, GMPS, E2F1, FAM24B, GDF11, INCENP, HDAC2, GNG3, GPR75-ASB3, SUSD5, SEPTIN9, ARF3, RACGAP1, PNMA1, ARHGAP23, BRIX1, CTXN1, DLX4, MYBBP1A, SMIM45, TPX2, RP11-564D11.3,
CBARP, ACTN1, GNL1, RAD1, RBM12, SLC10A3, SPHK1, SENP1, PHF20, CSPG4, RAB35, ZSCAN20, FKBP14, MYLK2, PYCR1, USP1, DDX27, ATP1B3, LRRC59, KPNA2, PRMT5, NUDT21, MARCHF4, GATAD2A, NUP205

Transcription factor: DPF1 (double PHD fingers 1)
